# larval antennal lobe glomerulus 24a

Organism: Drosophila melanogaster
Source: Alliance of Genome Resources curated wild-type expression

Glomerulus 24a is centrally located in the larval antennal lobe (LAL). It lies immediately lateral to glomerulus 42a, dorsomedial to glomerulus 22c, and dorsolateral to glomerulus 42b. It is innervated by an axon from the larval olfactory receptor neuron Or24a (Masuda-Nakagawa et al., 2009).

Genes expressed here (1):
- Or24a (Odorant receptor 24a): (larval stage, in situ reporter) PMID:19502424

Identifier: FBbt:00100399
Parent terms: is a embryonic/larval antennal lobe glomerulus
